ABarpppap
Caenorhabditis elegans, WormBase anatomy annotations

embryonic cell

Identifier: WBbt:0006251
Parent terms: is a embryonic cell

Genes expressed here (5):
- egl-18 (Putative transcription factor egl-18): WBPaper00004833
- elt-6 (Transcription factor elt-6): WBPaper00040986; WBPaper00004833
- hcp-3 (Histone H3-like centromeric protein hcp-3): uncertain, WBPaper00005281
- hlh-2 (Helix-loop-helix protein hlh-2): WBPaper00002826
- nhr-2 (Nuclear hormone receptor family member nhr-2): uncertain, WBPaper00002779

Genes expressed here: WBPaper00040986 (31):
- swsn-7 (ARID domain-containing protein;SWI/SNF chromatin remodeling complex subunit swsn-7)
- ceh-43 (Homeobox domain-containing protein;Homeobox protein ceh-43)
- tbx-8 (T-box transcription factor tbx-8)
- egl-27 (Egg-laying defective protein 27;GATA-type domain-containing protein)
- nhr-25 (Nuclear hormone receptor family member nhr-25)
- nhr-171 (Nuclear receptor domain-containing protein)
- ceh-21 (Homeobox protein ceh-21)
- rbm-26 (C3H1-type domain-containing protein;RRM domain-containing protein)
- pbrm-1 (Bromo domain-containing protein;HMG box domain-containing protein)
- dpl-1 (Transcription factor dpl-1)
- nhr-23 (Nuclear hormone receptor family member nhr-23)
- T22C8.3 (C2H2-type domain-containing protein)
- nhr-68 (NR LBD domain-containing protein;Nuclear hormone receptor family member nhr-68)
- glp-1 (glp-1/Notch intracellular domain)
- die-1 (C2H2-type domain-containing protein)
- dhhc-10 (Palmitoyltransferase)
- eef-1A.1 (Elongation factor 1-alpha)
- nfyb-1 (Nuclear transcription factor Y subunit nfyb-1)
- C25D7.10 (TPT domain-containing protein)
- C50F7.5 (Basic proline-rich protein)
- fkh-4 (Forkhead box protein fkh-4)
- madf-10 (MADF domain-containing protein)
- sma-9 (Transcription factor sma-9)
- sup-37 (C2H2-type domain-containing protein)
- saeg-2 (Suppressor of activated egl-4 protein 2)
- R144.3 (C2H2-type domain-containing protein)
- F16B12.6 (DUF7747 domain-containing protein)
- lin-26 (Transcription factor lin-26)
- cdc-5L (Cell division cycle 5-like protein)
- nhr-49 (NR LBD domain-containing protein;Nuclear hormone receptor family member nhr-49)
- unc-130 (Forkhead box protein unc-130)
